GO term: sinoatrial node cell fate commitment
Species: Mus musculus
Database: Gene Ontology annotations
Description: The commitment of cells to sinoatrial (SA) node cell fates and their capacity to differentiate into SA node cells. SA node cells are pacemaker cells that are found in the sinoatrial node.
Identifier: GO:0060930
Synonyms: SA node cell commitment; SAN cell commitment
Parent terms: is a cardiac pacemaker cell fate commitment; part of sinoatrial node cell differentiation
Aspect: biological process
Evidence codes: ISO sequence orthology

Genes annotated directly (1):
- Tbx18 (T-box18): involved in, ISO
